Pancreas-pancreatic Acinar Cell
Homo sapiens, Enrichr library Tabula Sapiens

Set type: marker genes of a cell type
Resource: https://tabula-sapiens-portal.ds.czbiohub.org/

Genes (100):
AMY2A, AMY2B, CEL, CELA2A, CELA2B, CELA3A, CELA3B, CLPS, CPA1, CPA2, CPB1, CTRB1, CTRB2, CTRC, CTRL, EEF1A1, EEF2, FTH1, FTL, GATM, GP2, KLK1, MT-ATP6, MT-CO1, MT-CO2,
MT-CO3, MT-CYB, MT-ND1, MT-ND2, MT-ND3, MT-ND4, P4HB, PLA2G1B, PNLIP, PNLIPRP1, PNLIPRP2, PRSS2, PRSS3, RACK1, REG1A, REG1B, RNASE1, RPL11, RPL12, RPL13A, RPL14, RPL18, RPL18A, RPL19, RPL21,
RPL29, RPL3, RPL30, RPL32, RPL34, RPL35, RPL35A, RPL36, RPL37, RPL37A, RPL38, RPL39, RPL41, RPL5, RPL6, RPL7A, RPL8, RPL9, RPLP0, RPLP1, RPLP2, RPS11, RPS13, RPS14, RPS15,
RPS15A, RPS16, RPS18, RPS19, RPS2, RPS21, RPS23, RPS24, RPS27, RPS27A, RPS28, RPS29, RPS3, RPS3A, RPS4X, RPS5, RPS6, RPS7, RPS8, RPS9, RPSA, SPINK1, SYCN, TPT1, UBA52
